Proteins Involved in Epilepsy
Homo sapiens, Enrichr library Elsevier Pathway Collection

Set type: genes taking part in a curated pathway
Resource: http://www.transgene.ru/disease-pathways/

Genes (270):
BCL2L2 TP53 ABAT HTR7 TAC1 SLC1A2 MANF SLC9A6 GRM1 GAL IL6 KCNQ5 EFHC1 ATP1A3 F2 PNOC CACNA1A HTR1A ANXA7 CDK5 KCNH3 BFIS1 GRM2 SLC8A1 NRP2
PRL LRRK2 FMR1 LEP CASR CTNND2 GRIA3 INSR HTR2C CLCN2 MAPT SLC4A10 SSTR2 CYP19A1 STXBP1 GABBR2 SPTAN1 APOE SLC9A1 SST KDR APLN DSCAM NHLRC1 BCKDK
TSN CNR1 ANK3 NR1I3 SLC10A4 PLP1 TRPV1 KLK8 SLC1A1 HTR4 LGI4 KCNJ10 NCDN LETM1 SCN8A STARD6 SRC GLRB OSM GABRG2 TSFM ALPL NRG1 EPM2A GABRA1
VDR THRB WASL CALB1 BCL2 PRICKLE1 MMP9 MAPK1 GAD1 PRRT2 LYN CACNB4 HRH3 STAT3 PLCB4 DYRK1A RASGRF1 SPTBN2 HCN1 KCNV2 KCNK18 FYN PVALB DPYSL2 KCNA1
BDNF TEF NPY GRM7 GABBR1 CREB1 PDYN GRIA1 ASIC1 ALDH7A1 GALR2 RALGAPA1 SPTB FOS KCNQ1 PANX1 NSD2 MED1 GRIN2A TNF NTNG1 MTOR CAPN1 ATP6AP2 ADK
PAFAH1B1 CPA6 SCN2A ZEB2 CACNA1H ADORA1 SEZ6 KCNK2 GRIK3 GRM8 GRIN2B AP3M2 SCN3A TSPO PNPO CHRNA4 GJD2 SCN1A NAIP TLN2 TGS1 NPY1R DLG4 TSC2 ADRA1B
HSPB1 KCNIP1 KCND2 ABCB1 GRIA2 SRPX2 LNPEP SLC12A6 HLF PCDH19 CTNNB1 LIAS AQP4 POLG NTNG2 MEF2C SLC1A3 PCMT1 GHRL EGR3 HOMER1 GRM3 GAMT BMI1 KDM5C
PLAT PTGS2 SYN1 KCNJ11 CLN3 ADGRV1 KCNMA1 NEUROD1 SLC12A5 VEGFA IL1B STRADA BDKRB1 KCNH2 KCNC1 PLAUR SOX1 SCN1B FOXG1 GLUL SLC12A2 GAP43 BDKRB2 HSPBAP1 NPY2R
LGI1 HCRT SLC6A8 OPHN1 POMC DBP NTRK2 SCN5A SYN2 CX3CL1 NPY5R CHRNB2 SERPINI1 SV2A SLC2A1 APP GRM5 GPHN SGK1 HTR2A OPRD1 ATRX REST PTGER1 TSC1
SLC6A4 PLCB1 CHRM1 MECP2 HSPA1A MIR134 KCNQ3 PTEN GRIK2 CASP3 OTX1 OPRM1 PNKP PRNP CNN3 GABRB3 CRH ALB GDNF CALB2 ST3GAL5 GSTP1 GALR1 BSN SYT1
SNAP25 CNTNAP2 FKTN TRPC1 UBE3A FGF2 SLC25A22 KCNK9 NTSR1 HIF1A MAGI2 CCL2 KCNQ2 KCNC2 ARX GABRB2 ADORA2A IRAK2 RAC1 CDKL5
